Organism: Homo sapiens
Source: miEAA, miRTarBase mature

microRNAs (8):
hsa-miR-5092 hsa-miR-19b-3p hsa-miR-6790-3p hsa-miR-8079 hsa-miR-640 hsa-miR-6513-3p hsa-miR-6821-3p hsa-miR-1245a

microRNA set: C12orf66
